Organism: Homo sapiens
Source: Harmonizome dataset GAD Gene-Disease Associations
Set type: disease
Association: gene-disease associations curated from genetic association studies
Measurement: genetic association by data aggregation from genome-wide association and other genetic association studies

Genes (300):
ACACA, BBX, TRMT5, PTN, SOX5, AMBP, MARCHF5, IRS2, PCDHA7, TMTC2, NEGR1, TMTC1, PCDHA9, SNX24, MEIS2, ALOX12B, POFUT3, ANLN, DPYD, ASB18, CMYA5, MCTP2, MAP2K5, FGD4, FTO,
PCDHA8, PLXDC2, RASSF8, TRAPPC9, GADL1, POC5, MGAT5, CNTN4, STAU2, SYCP1, SLC16A12, SRPK2, KLHL29, CSMD1, ADAMTS18, ZNF804B, NFE2L1, SLC39A8, DAAM2, PCDHAC2, UNC13C, ADCY9, FAM20B, PCDHA11, ANKRD36,
ADRB3, TBC1D32, ANO3, TAFA2, TPD52L1, SCFD2, FAM174A, ARB2A, TSPAN2, KCTD15, ASTN2, SHISA6, WWOX, SDC2, PDGFRL, HSPH1, GIPR, SLC14A2, MARCHF6, TNIP3, TMEM117, ZSCAN31, NRXN3, PCDHA5, PRKN,
MYO1B, HELZ, PCDHB3, PCDHA12, VWA8, IGHMBP2, NMS, SLC35F1, FAM53B, GNAI1, CPNE4, BORA, OSBPL9, DNAH6, PCDHAC1, NUP93, TMEM154, TLR4, DGKG, CDH18, NELL1, GZF1, GABPB1, RALGPS1, RASSF6,
FHIT, SLIT3, LDLRAD4, PPFIBP1, MANBA, EPAS1, CTNNA2, GRM7, NPAS3, SLC7A2, LRRC4B, ANKS1B, LRP1B, BDNF, LCT, KALRN, ETV5, GALNT18, BCDIN3D, CCDC122, RAB28, PCDHA2, RRAS2, CNTNAP5, MYRIP,
PKP1, CMC1, ATP10A, SEC16B, RGS8, ATP2A1, SLC44A5, GRM8, ADRB2, MTCH2, KCNS3, MRPL52, ZFHX3, ANO4, PCDHA4, XYLT1, TIFA, PCDHB2, CACNA2D1, WDFY4, ADCY3, MTHFD1L, MCTP1, LAMA1, NPY4R,
ATXN1, CTNND2, CCND3, CADM2, SLC38A6, DEFB112, HAS3, SMCP, DPP6, ARVCF, SYT1, FBN1, PLCB4, ITGAX, TMEM18, OXR1, PCDHA13, GAD2, MTMR7, HHIP, MEX3B, UCP2, ASIC2, FABP2, LPP,
AGAP3, FAM178B, ARHGEF3, GLI3, NTNG1, TNNI3K, STPG4, AGTPBP1, IL26, GBX1, MPP7, FLI1, DGKI, CDKAL1, PIGL, MNAT1, MTIF3, CMTM8, PLEKHA5, DMD, HIBCH, CCBE1, ITK, FOXN3, PINX1,
PPM1H, LMNTD1, MC4R, THSD7A, NR3C2, BMP2, IL22RA2, SMOC1, KCNIP4, ZC3H4, LINGO2, PPP2R2C, CCK, SH2B1, PCDHA10, SEMA6D, TCN1, ABCA13, C4A, RASAL2, KMT2E, ROPN1L, FMN2, LDB2, GRIK1,
FAIM2, COL4A2, AKAP6, KCNT1, CHST8, NUDT3, MS4A3, ZNF532, PCGF3, SAMSN1, CDC7, PTPRO, ABL2, GNPDA2, DIO1, TENM4, KIF1B, SPTSSB, MARK1, BAZ2B, GPR176, LAMA2, STK33, PTPRD, EBF2,
ACSS3, DLGAP1, MLIP, ELSPBP1, MMP1, C10orf90, RAB3GAP2, CPEB3, SOS1, VIT, SFMBT1, SLC36A2, SRI, AKAP13, PCDHA3, ATL1, VEGFC, OPCML, DDO, ADARB2, TFAP2B, SCML4, IQGAP2, KCNH1, RIT2,
DOCK11, EVA1A, LRBA, MYOM3, ERC1, NKAIN2, CCDC88C, ALK, FRMD6, KDM4C, TRA2B, PLCH1, STXBP4, ZFHX2, QPCTL, PCDHA6, GALNTL6, MEGF11, PCDHA1, ATXN7, ELMO1, SMCHD1, CYFIP1, GNB3, ABHD12B

Set: body mass index
An indicator of body density as determined by the relationship of BODY WEIGHT to BODY HEIGHT. BMI=weight (kg)/height squared (m2). BMI correlates with body fat (ADIPOSE TISSUE). Their relationship varies with age and gender. For adults, BMI falls into these categories: below 18.5 (underweight); 18.5-24.9 (normal); 25.0-29.9 (overweight); 30.0 and above (obese). (National Center for Health Statistics, Centers for Disease Control and Prevention) (Experimental Factor Ontology, EFO_0004340)
